GO term: DNA alkylation repair
Species: Sus scrofa
Database: Gene Ontology annotations
Description: The repair of alkylation damage in DNA, e.g. the removal of a non-physiological alkyl group from a nucleobase. This is usually mediated by DNA alkyltransferases.
Identifier: GO:0006307
Parent terms: is a DNA repair
Aspect: biological process
Evidence codes: IBA biological aspect of ancestor; IEA electronic annotation

Genes annotated directly (1):
- ALKBH2 (alkB homolog 2, alpha-ketoglutarate dependent dioxygenase): involved in, IBA; IEA

Genes annotated directly: involved in, IEA (6):
USP9X ALKBH3 FTO ASCC3 OTUD4 USP7
